# descending octaval nucleus

Organism: Danio rerio
Source: Alliance of Genome Resources curated wild-type expression
Aspect: zebrafish anatomy

Genes expressed here (5):
- cadm2b (cell adhesion molecule 2b): (Adult, RNA in situ) PMID:18095341
- cadm2a (cell adhesion molecule 2a): (Adult, RNA in situ) PMID:18095341
- stau1 (staufen double-stranded RNA binding protein 1): (Adult, RNA in situ) PMID:15567725
- mir34a (microRNA 34a): (Adult, RNA in situ) PMID:17711588
- septin8b (septin 8b): (Adult, RNA in situ) PMID:28414113

Identifier: ZFA:0000645
Synonyms: nucleus octavus descendens
Parent terms: is a octaval nerve sensory nucleus
